SITTING HEIGHT RATIO
Homo sapiens, Enrichr library GWAS Catalog 2025

Set type: genes mapped to variants associated with a trait
Resource: https://www.ebi.ac.uk/gwas

Genes (9):
- NFATC2 (nuclear factor of activated T cells 2)
- BOD1 (biorientation of chromosomes in cell division 1)
- CABLES1 (Cdk5 and Abl enzyme substrate 1)
- ATAD2B (ATPase family AAA domain containing 2B)
- IGFBP3 (insulin like growth factor binding protein 3)
- PTPRM (protein tyrosine phosphatase receptor type M)
- MYO18A (myosin XVIIIA)
- BCKDHB (branched chain keto acid dehydrogenase E1 subunit beta)
- TBX2 (T-box transcription factor 2)
